Organism: Homo sapiens
Source: DSigDB
Evidence: approved drug, PubChem bioassay activity

Targets (22):
- SENP6 (SUMO specific peptidase 6)
- ATAD5 (ATPase family AAA domain containing 5): Potency 2.0588 uM; ATAD5 Potency (uM) 2.7306 uM; Potency 2.7306 uM; ATAD5 Potency (uM) 5.07379 uM
- MMP14 (matrix metallopeptidase 14): EC50 5.65 uM
- DHODH (dihydroorotate dehydrogenase (quinone))
- TDP1 (tyrosyl-DNA phosphodiesterase 1): Potency 1.0137 uM; Potency 4.6109 uM; Potency 7.3078 uM; Potency 9.2 uM
- DRD1 (dopamine receptor D1)
- SENP8 (SUMO peptidase family member, NEDD8 specific)
- NFE2L2 (NFE2 like bZIP transcription factor 2): Ratio Potency (uM) 20.4766 uM; Potency 30.6379 uM
- AHR (aryl hydrocarbon receptor): AhR Potency (uM) 1.01235 uM; Potency 1.1359 uM; AhR Potency (uM) 6.60073 uM; Potency 21.6899 uM
- CASP3 (caspase 3)
- NR0B1 (nuclear receptor subfamily 0 group B member 1)
- SENP7 (SUMO specific peptidase 7)
- SMN2 (survival of motor neuron 2, centromeric): Potency 7.0795 uM; Potency 11.2202 uM; Potency 14.1254 uM; Potency 15.8489 uM
- HSPB1 (heat shock protein family B (small) member 1): Ratio Potency (uM) 19.4938 uM
- CYP1A2 (cytochrome P450 family 1 subfamily A member 2): IC50 0.5 uM
- SLC6A3 (solute carrier family 6 member 3): IC50 2.884 uM
- SLC6A2 (solute carrier family 6 member 2): IC50 4.63 uM
- CYP3A4 (cytochrome P450 family 3 subfamily A member 4): Potency 0.631 uM; Potency 5.0119 uM
- DRD2 (dopamine receptor D2)
- MAOA (monoamine oxidase A): IC50 20.696 uM
- RAB9A (RAB9A, member RAS oncogene family): Potency 1.4125 uM
- HTT (huntingtin): Potency 0.3162 uM

Compound: leflunomide
